# CEBPB (CCAAT enhancer binding protein beta)

Organism: Homo sapiens
Source: ChEA3 tissue library, colon
Content: genes co-expressed with the factor in samples of this tissue

Co-expressed genes (300):
IGFLR1, PML, CYTIP, BATF, ELL, FXYD5, TRABD, C1orf162, IFI35, CD74, TICAM2, VAMP5, UBE2E2, CYTH1, TPST2, CIMAP1B, IL3RA, ST6GALNAC4, RP11-196G11.1, ETV7, SH2D1A, EAF2, CMTM7, UBALD1, DNAJB9,
KLHDC7B, EBI3, STX5, CTC-487M23.8, PHF11, RNF144B, FOXP3, PSMB9, C19orf53, BID, MPV17, IGKV4-1, XXBAC-BPG246D15.9, CXCL16, GNA15, COPE, FKBP2, USF1, SRPRB, ADRM1, CARINH, MAGEH1, DTNBP1, AC241585.1, C1R,
ARID5A, SLC75A1, IGKV2D-28, RBX1, CCDC159, ABHD8, IFFO1, UBASH3A, RIT1, PTPN7, GZMK, PIN1, CARD16, GRB2, CCR10, TAGLN2, AC245100.1, EHD1, BRK1, OTUB1, RP11-497H16.7, NELFE, IFITM3, BLOC1S4, SNAPC2,
CLEC1A, COL23A1, UFM1, SLC29A3, EMC4, CARD19, JOSD2, DAD1, EXOC3L2, PEX14, SBNO2, SNX8, CCN4, RP11-302M6.4, ABHD13, ZBTB17, TMEM258, BACC1, CTLA4, GNG10, HAUS7, SYVN1, PSMD10, ATP6AP1, RNF122,
WASH3P, IFITM1, CSF1, LIME1, RNASEK, GGT5, BORCS8-MEF2B, MRFAP1L1, RANBP3, ADGRF3, RP11-977G19.10, IFIH1, SNURF, OLFML3, SH3BGRL3, NOL7, CDK9, IGLV7-46, COMMD7, CDK2AP2, PEX16, BLVRA, HCST, TAPBP, JSRP1,
LRRC24, SMAP2, YIPF2, ZNF691, TRAF1, FAM110A, TRAV2, ABCC11, UBE2L6, RP11-474G23.1, POLR2I, MIF4GD, TNF, RP11-475E11.9, KXD1, TMEM204, TBC1D31, FCER1G, AUP1, AD000671.6, IGHV3-13, SLC31A2, IGLV4-69, CDPF1, NPL,
PPP1R7, TMEM175, CYBA, RNF146, ZNF706, GARIN5A, IGHV1-2, MSRB1, B3GAT3, PSMB8, F8A3, UBE2L5, FASLG, LAG3, NFKBID, PRR16, IGHV3-66, OST4, SPSB3, HIKESHI, RP11-79P5.10, TRIP4, MTG1, DDX49, SGSM3,
TMED5, BFAR, MSL2, HGF, TTLL4, OSGIN1, TCIRG1, FERMT3, EXOSC3, TPP1, DOK1, GTF2E1, CD200, DR1, TIGAR, METTL26, HSPA12B, TBC1D10A, CHMP6, TRAV27, CH25H, UBXN11, RETREG3, TMEM187, RP11-262H14.5,
HBA1, DENND2D, FARS2, NDUFA7, NDUFC2-KCTD14, TMSB4XP4, IGLV2-11, FOLR2, SUB1, KCNA3, C14orf119, GMIP, BOLA3, PARP3, IGLV7-43, IGHV3-43, MAT2B, FNDC3B, IFITM2, GOLGA7, CDADC1, RAB7A, SERPINH1, TRBV7-2, ZNF576,
MEI1, RNF25, PFN1, IGLV2-8, IGHV1-24, SDAD1, SLC22A17, DMAC1, IL22, INTS4, BIN3, TNFRSF1A, ZNF687, MRPL36, GALT, C1orf52, RP11-561C5.4, BABAM1, APBA3, TMEM26, NAA38, TMEM230, C1QC, AL358852.1, MAP1LC3A,
LYPLA2, PLPP5, TMEM134, CRIP2, STAC3, RP11-20I23.3, PCED1B, C10orf55, IGLV3-9, P2RY6, DDX20, RAD23A, NDUFB6, DNAJC15, MAP3K8, ACKR1, RGS10, NECAP2, TREX1, CCDC167, OXNAD1, RBIS, EIF2B1, ECD, RP11-77K12.1,
SNU13, PBDC1, IGHV3-15, ANAPC10, SAMSN1, XRCC1, LACTB, IGLV3-19, SIRT7, NRROS, IGHV4-34, COA4, NAA16, TNFRSF4, TECPR1, LAMTOR1, MFSD8, SPOCK2, SCAF1, BTD, CAAP1, VCPKMT, MCEE, RNASE6, IGKV1-39
